U2 snRNP
Xenopus tropicalis, Gene Ontology annotations

A ribonucleoprotein complex that contains small nuclear RNA U2, a heptameric ring of Sm proteins, as well as several proteins that are unique to the U2 snRNP, most of which remain associated with the U2 snRNA both while the U2 snRNP is free or assembled into a series of spliceosomal complexes.

Identifier: GO:0005686
Synonyms: snRNP U2
Parent terms: is a spliceosomal snRNP complex
Aspect: cellular component
Evidence codes: IBA biological aspect of ancestor; IEA electronic annotation

Genes annotated directly (3):
- sf3b1 (splicing factor 3b subunit 1): part of, IEA; IBA
- sf3b5 (splicing factor 3b subunit 5): part of, IEA; IBA
- snrpe (small nuclear ribonucleoprotein polypeptide E): part of, IEA; IBA

Genes annotated directly: part of, IBA (12):
phf5a, htatsf1, snrpd1, sf3a2, sf3b4, rbmx2, snrpb, snrpd2, sf3b2, sf3a1, sf3b3, snrpg
